TG(16:1(9Z)/20:3n6/20:4(5Z,8Z,11Z,14Z))
Homo sapiens, Harmonizome dataset HMDB Metabolites of Enzymes

Link: http://www.hmdb.ca/metabolites/HMDB48820
Set type: metabolite
Association: protein-metabolite associations by manual literature curation
Measurement: association by literature curation

Genes (34):
MGLL, CPT1A, APOE, CD36, CEL, CES1, LIPF, MOGAT1, APOB, LIPG, LIPE, LIPA, DGAT1, APOA4, LIPC, PNLIPRP1, APOA5, SLC27A1, MTTP, PLB1, PNPLA3, P4HB, CETP, PNLIP, APOA1,
DGAT2, CPT2, APOC3, PNPLA4, LPL, CPT1B, PNLIPRP2, MOGAT2, MOGAT3
